ARHGEF25 (Homo sapiens): relations recorded in MSigDB transcription factor motif sets

ARHGEF25 has its expression controlled by CEBPA; GTF2A1; GTF2A2.